Organism: Homo sapiens
Source: Gene Ontology annotations
Aspect: molecular function
Evidence codes: IBA biological aspect of ancestor

Genes annotated directly (2):
- BCO1 (beta-carotene oxygenase 1): enables, IBA
- BCO2 (beta-carotene oxygenase 2): enables, IBA

GO term: carotenoid dioxygenase activity
Catalysis of the oxidative cleavage of carotenoids.
Identifier: GO:0010436
Parent terms: is a oxidoreductase activity, acting on single donors with incorporation of molecular oxygen, incorporation of two atoms of oxygen
Child terms with annotated genes: 9,10 (9', 10')-carotenoid-cleaving dioxygenase activity (1)
